Organism: Homo sapiens
Source: Enrichr library Orphanet Augmented 2021
Set type: genes associated with a disease
Resource: http://www.orphadata.org/

Genes (102):
- FER (FER tyrosine kinase)
- SOCS4 (suppressor of cytokine signaling 4)
- FANCM (FA complementation group M)
- MFAP3 (microfibril associated protein 3)
- SUV39H2 (SUV39H2 histone lysine methyltransferase)
- ZNF221 (zinc finger protein 221)
- PUS7L (pseudouridine synthase 7 like)
- STXBP4 (syntaxin binding protein 4)
- CEP128 (centrosomal protein 128)
- ATR (ATR checkpoint kinase)
- G2E3 (G2/M-phase specific E3 ubiquitin protein ligase)
- KLHL11 (kelch like family member 11)
- MMS22L (MMS22 like, DNA repair protein)
- ZZZ3 (zinc finger ZZ-type containing 3)
- MGA (MAX dimerization protein MGA)
- KIAA1586 (KIAA1586)
- CAPN7 (calpain 7)
- NEK1 (NIMA related kinase 1)
- AFG1L (AFG1 like ATPase)
- ZNF280C (zinc finger protein 280C)
- CEP97 (centrosomal protein 97)
- CASP8AP2 (caspase 8 associated protein 2)
- FANCB (FA complementation group B)
- ERCC4 (ERCC excision repair 4, endonuclease catalytic subunit)
- ARID2 (AT-rich interaction domain 2)
- WRN (WRN RecQ like helicase)
- TBC1D32 (TBC1 domain family member 32)
- BMS1P2 (BMS1 pseudogene 2)
- ZNF484 (zinc finger protein 484)
- RBL1 (RB transcriptional corepressor like 1)
- KIAA0586 (KIAA0586)
- SRFBP1 (serum response factor binding protein 1)
- ZNF81 (zinc finger protein 81)
- TRPM7 (transient receptor potential cation channel subfamily M member 7)
- UBR1 (ubiquitin protein ligase E3 component n-recognin 1)
- ZNF573 (zinc finger protein 573)
- ZFX (zinc finger protein X-linked)
- RIF1 (replication timing regulatory factor 1)
- ALG11 (ALG11 alpha-1,2-mannosyltransferase)
- POFUT3 (protein O-fucosyltransferase 3)
- BDP1 (BDP1 general transcription factor IIIB subunit)
- LATS1 (large tumor suppressor kinase 1)
- USP45 (ubiquitin specific peptidase 45)
- DNAJC24 (DnaJ heat shock protein family (Hsp40) member C24)
- ZNF460 (zinc finger protein 460)
- PBRM1 (polybromo 1)
- TAF2 (TATA-box binding protein associated factor 2)
- AC092881
- AP4E1 (adaptor related protein complex 4 subunit epsilon 1)
- PMS2 (PMS1 homolog 2, mismatch repair system component)
- CEP57L1 (centrosomal protein 57 like 1)
- WDR36 (WD repeat domain 36)
- RALGAPA1P1 (RALGAPA1 pseudogene 1)
- USP37 (ubiquitin specific peptidase 37)
- BMS1P4 (BMS1 pseudogene 4)
- PMS1 (PMS1 homolog 1, mismatch repair system component)
- CEP83 (centrosomal protein 83)
- SLC60A2 (solute carrier family 60 member 2)
- MTBP (MDM2 binding protein)
- ALG10 (ALG10 alpha-1,2-glucosyltransferase)
- B3GALNT2 (beta-1,3-N-acetylgalactosaminyltransferase 2)
- ZNF490 (zinc finger protein 490)
- GSTCD (glutathione S-transferase C-terminal domain containing)
- RAB3GAP2 (RAB3 GTPase activating non-catalytic protein subunit 2)
- SHPRH (SNF2 histone linker PHD RING helicase)
- ZNF283 (zinc finger protein 283)
- LIN54 (lin-54 DREAM MuvB core complex component)
- UTP15 (UTP15 small subunit processome component)
- ERCC6 (ERCC excision repair 6, chromatin remodeling factor)
- INTS2 (integrator complex subunit 2)
- BIRC6 (baculoviral IAP repeat containing 6)
- ZNF543 (zinc finger protein 543)
- CTDSPL2 (CTD small phosphatase like 2)
- ERCC8 (ERCC excision repair 8, CSA ubiquitin ligase complex subunit)
- PARG (poly(ADP-ribose) glycohydrolase)
- LTN1 (listerin E3 ubiquitin protein ligase 1)
- RBM41 (RNA binding motif protein 41)
- NAA25 (N-alpha-acetyltransferase 25, NatB auxiliary subunit)
- TAF1B (TATA-box binding protein associated factor, RNA polymerase I subunit B)
- PHF6 (PHD finger protein 6)
- UBE3A (ubiquitin protein ligase E3A)
- POMK (protein O-mannose kinase)
- ZRANB3 (zinc finger RANBP2-type containing 3)
- ERCC6L2 (ERCC excision repair 6 like 2)
- ASCC3 (activating signal cointegrator 1 complex subunit 3)
- ZNF644 (zinc finger protein 644)
- ZBED6 (zinc finger BED-type containing 6)
- ANKRD26 (ankyrin repeat domain 26)
- UBE3D (ubiquitin protein ligase E3D)
- ZMYM1 (zinc finger MYM-type containing 1)
- ZNF451 (zinc finger protein 451)
- RAD51B (RAD51 paralog B)
- ZNF699 (zinc finger protein 699)
- ZNF805 (zinc finger protein 805)
- POLK (DNA polymerase kappa)
- GPATCH2 (G-patch domain containing 2)
- PARGP1 (PARG pseudogene 1)
- MSH3 (mutS homolog 3)
- CEP295 (centrosomal protein 295)
- AFG2A (AAA ATPase AFG2A)
- RO60 (Ro60, Y RNA binding protein)
- ZNF624 (zinc finger protein 624)

Gene list: Cockayne syndrome type 1 ORPHA:90321
